Organism: Homo sapiens
Source: Enrichr library GO Biological Process 2026
Set type: genes annotated to a Gene Ontology biological process
Resource: http://www.geneontology.org/

Genes (28):
- ADTRP (androgen dependent TFPI regulating protein)
- APOE (apolipoprotein E)
- APOH (apolipoprotein H)
- CAV1 (caveolin 1)
- EDN1 (endothelin 1)
- EMILIN1 (elastin microfibril interfacer 1)
- ENPP4 (ectonucleotide pyrophosphatase/phosphodiesterase 4)
- EPHB2 (EPH receptor B2)
- F12 (coagulation factor XII)
- F2 (coagulation factor II, thrombin)
- F2R (coagulation factor II thrombin receptor)
- F2RL1 (F2R like trypsin receptor 1)
- FAP (fibroblast activation protein alpha)
- FOXA2 (forkhead box A2)
- GP1BA (glycoprotein Ib platelet subunit alpha)
- HPSE (heparanase)
- HRG (histidine rich glycoprotein)
- KNG1 (kininogen 1)
- PF4 (platelet factor 4)
- PLAU (plasminogen activator, urokinase)
- PLAUR (plasminogen activator, urokinase receptor)
- PROC (protein C, inactivator of coagulation factors Va and VIIIa)
- SERPINE1 (serpin family E member 1)
- SERPINE2 (serpin family E member 2)
- ST3GAL4 (ST3 beta-galactoside alpha-2,3-sialyltransferase 4)
- TFPI (tissue factor pathway inhibitor)
- THBD (thrombomodulin)
- VTN (vitronectin)

Gene list: Regulation of Blood Coagulation (GO:0030193)
